microRNA set: GO0005887 integral to plasma membrane
Species: Rattus norvegicus
Database: miEAA, miRWalk GO mature

microRNAs (24):
rno-miR-1-3p, rno-miR-100-5p, rno-miR-125a-3p, rno-miR-125a-5p, rno-miR-130a-3p, rno-miR-133a-3p, rno-miR-133b-3p, rno-miR-181a-5p, rno-miR-223-3p, rno-miR-290, rno-miR-29a-3p, rno-miR-29b-3p, rno-miR-29c-3p, rno-miR-30a-3p, rno-miR-30a-5p, rno-miR-30b-5p, rno-miR-30c-5p, rno-miR-30e-5p, rno-miR-382-5p, rno-miR-383-5p, rno-miR-455-5p, rno-miR-494-3p, rno-miR-99a-5p, rno-miR-99b-5p
